Organism: Mus musculus
Source: Enrichr library MGI Mammalian Phenotype 2017
Set type: genes associated with a phenotype

Genes (37):
- Acvr1b (activin A receptor, type 1B)
- Bmp8b (bone morphogenetic protein 8b)
- Cebpb (CCAAT/enhancer binding protein beta)
- Cebpd (CCAAT/enhancer binding protein delta)
- Dido1 (death inducer-obliterator 1)
- Eif4g2 (eukaryotic translation initiation factor 4, gamma 2)
- Eya1 (EYA transcriptional coactivator and phosphatase 1)
- Gmnn (geminin)
- Gpsm2 (G-protein signalling modulator 2 (AGS3-like, C. elegans))
- Hes1 (hes family bHLH transcription factor 1)
- Hsp90b1 (heat shock protein 90, beta (Grp94), member 1)
- Id2 (inhibitor of DNA binding 2)
- Irs1 (insulin receptor substrate 1)
- Irs2 (insulin receptor substrate 2)
- Jdp2 (Jun dimerization protein 2)
- Klf3 (Kruppel-like transcription factor 3 (basic))
- Ksr1 (kinase suppressor of ras 1)
- Lmna (lamin A)
- Lmnb1 (lamin B1)
- Men1 (multiple endocrine neoplasia 1)
- Ncoa3 (nuclear receptor coactivator 3)
- Ncor2 (nuclear receptor co-repressor 2)
- Nfkbia (nuclear factor of kappa light polypeptide gene enhancer in B cells inhibitor, alpha)
- Nipbl (NIPBL cohesin loading factor)
- Olig2 (oligodendrocyte transcription factor 2)
- Pparg (peroxisome proliferator activated receptor gamma)
- Ptprf (protein tyrosine phosphatase receptor type F)
- Rb1 (RB transcriptional corepressor 1)
- Rnf7 (ring finger protein 7)
- Rptor (regulatory associated protein of MTOR, complex 1)
- Rtel1 (regulator of telomere elongation helicase 1)
- Stk11 (serine/threonine kinase 11)
- Tle3 (transducin-like enhancer of split 3)
- Tmtc3 (transmembrane and tetratricopeptide repeat containing 3)
- Tpbg (trophoblast glycoprotein)
- Usp22 (ubiquitin specific peptidase 22)
- Zfp281 (zinc finger protein 281)

Gene list: MP:0005076 abnormal cell differentiation
